annular pancreas
Homo sapiens, Rat Genome Database disease ontology annotations

A pancreas disease characterized by autosomal dominant inheritance of the annular pancreas (head of the pancreas forming a ring around the second portion of the duodenum) and duodenal stenosis.

Identifier: DOID:0060850
Parent terms: is a pancreas disease
Evidence codes: ISS sequence or structural similarity

Genes annotated directly (2):
- GDF1 (growth differentiation factor 1): ISS from MouseDO
- IHH (Indian hedgehog signaling molecule): ISS from MouseDO
